Lymphoblastic lymphoma
Homo sapiens, miEAA, MNDR precursor

microRNAs (5):
hsa-mir-19b-2, hsa-mir-19a, hsa-mir-374b, hsa-mir-19b-1, hsa-mir-17
